Organism: Homo sapiens
Source: ChEA3 tissue library, urinary
Content: genes co-expressed with the factor in samples of this tissue

Co-expressed genes (300):
GSDMD, SHARPIN, TLE5, FBXW5, DPP7, BSG, GPR137, CPTP, VPS37C, RASSF7, STXBP2, ADCK5, CRB3, MAF1, YIPF2, NAPA, BCAR1, DNPEP, DNAJB2, SLC38A10, ENKD1, GORASP1, GPAA1, TNIP2, SH3BP5L,
FAM234A, BOK, MAP3K11, MAEA, NR1H2, NMRAL1, IL17RC, ABCF3, PARP10, GAS2L1, ZNF358, GNA11, PTGES2, SLC10A3, RALY, ZNF837, ZNF784, UBXN6, PPP1R16A, LAMP1, ZFYVE19, KIAA2013, NAXD, SDF4, ABHD12,
NEURL2, LMF2, ENDOG, HACL2, AGPAT2, PTPA, TMEM125, METRNL, PRKAR1B, TUSC1, TMEM129, POR, ABHD16B, ABCD1, RNH1, RAB11B, HSF1, RETREG2, NAPRT, MOSPD3, MED16, RAB40C, ARSA, ANKRD9, MAFK,
PHETA1, MFSD12, EHD1, DGCR2, NPEPL1, CORO1B, CUEDC1, RABEP2, GIPC1, RHBDD2, TMEM175, DUSP23, ATG4D, SPSB3, LRP10, ARRDC1, FPGS, ZNF524, HMG20B, CHPF, VWA1, PGAP6, ANO7L1, TRADD, C8orf82,
THAP4, IGSF8, OGFR, FAM174C, CHLSN, ZFPL1, NINJ1, KLF16, ZC3H3, CITED4, TADA3, GET4, PIGQ, RILP, EEFSEC, FZR1, SLC2A4RG, OGFOD3, FBXL15, ACTN4, PPDPF, NR2F6, CCDC61, DOHH, B3GNT9,
WBP1, TECR, ATP5F1D, DNAJC30, MIGA2, SLC66A2, TPGS1, RNF31, DGAT1, AP5Z1, XAB2, CHID1, TREX1, ARHGEF18, HDAC10, NOXA1, CLCN7, ZER1, C1orf122, SPATA2L, MEX3D, PMVK, ANTKMT, AP1M2, TMCO4,
TMEM115, CDIPT, CAMSAP3, GPX4, RFNG, DPM3, TOM1, PSKH1, CRAT, SLC75A1, NECAB3, TMEM259, RNPEPL1, SERTAD3, NUDT8, RUSF1, EPS8L2, ALG12, MED15, NPRL3, ESRRA, CYC1, CYBA, SPRYD3, CASKIN2,
CHMP1A, DYNC2I2, KIFC2, TAF6L, PIGT, EML3, SBNO2, PRKCSH, SNX8, R3HDM4, GFUS, TTC7A, HDAC11, SIGIRR, TMEM187, ELMO3, GUK1, PBXIP1, BBLN, INTS15, DNAJC4, TMEM222, SLC39A13, SELENOO, CAPNS1,
ZGPAT, PGAP3, BORCS8-MEF2B, CTBP1, GTPBP6, PFKL, VEGFB, TXNDC11, FKBP8, LDOC1, GAA, TRIM26, XXCOS-LUCA11.5, PITPNM1, GRINA, TP53I13, TBC1D17, STK11, PNPLA2, ARAF, SLC45A1, VPS28, CTSA, REEP6, SPINT2,
CISD3, SPR, ZDHHC8, AGTRAP, FBXL6, PRSS8, PLXNB2, TOLLIP, INO80B, PRXL2B, EVI5L, CNPPD1, TYK2, LYPLA2, ATG2A, RETSAT, SNX21, HCN3, AMDHD2, LASP1, RER1, CTC-429P9.4, PRSS36, NUCB1, ZDHHC12,
HDHD3, VASN, SIRT6, ABTB1, ACADVL, REXO1, TMUB1, ANXA9, KDF1, MOGS, SUN2, PRADC1, PARP3, GLMP, CCDC12, FIZ1, ABHD17A, ARHGEF16, FAAH, ACADS, A4GALT, CTSD, ZBTB7B, ACOT8, ATP6AP1,
KEAP1, SDC4, PNPLA6, ITPK1, MISP, JOSD2, SART1, S100A5, CRIP2, PEX10, TMEM54, MGAT4B, SPPL2B, STAP2, IRF3, GPR108, SUMF2, RTL8C, ALDH16A1, ABHD14B, PCNX3, DGKQ, G6PC3, ABCA7, NDUFS8

Transcription factor: ZNF672 (zinc finger protein 672)
